# mitochondrial calcium ion homeostasis

Organism: Homo sapiens
Source: Harmonizome dataset GO Biological Process Annotations
Set type: biological process
Association: gene-biological process associations from curated gene annotations
Measurement: association by literature curation

Any process involved in the maintenance of an internal steady state of calcium ions within the cytoplasm of a cell or between mitochondria and their surroundings. (Gene Ontology, GO_0051560)

Genes (15):
MCUB TGM2 SMDT1 ATP2A1 BCAP31 MICU2 FIS1 MICU1 SLC8B1 DISC1 MCU MCUR1 RAP1GDS1 IMMT SLC25A27

Link: http://amigo.geneontology.org/amigo/term/GO:0051560
